Transcription factor: NHLH1 (nescient helix-loop-helix 1)
Species: Homo sapiens
Database: ChEA3 tissue library, innate immunity
Content: genes co-expressed with the factor in samples of this tissue

Co-expressed genes (300):
NEUROG2, TAGLN3, CNTN2, TFAP2B, POU3F2, AUTS2, PFN2, MAP6, CADM3, POU3F4, ELAVL2, ZIC1, GPM6B, RUNX1T1, SNCAIP, SOX11, MEX3A, ROBO2, VANGL2, KIF21A, DCC, DACH1, EBF2, RGMB, ZIC3,
DCX, GRIA4, TTYH1, SOX1, CTNND2, EFNB3, ST8SIA2, PHF21B, DDAH1, SEPTIN3, NCAN, KIAA1549L, FIBIN, CRISPLD1, SCHIP1, CDO1, ADGRB3, CACHD1, MMP15, PPFIA2, SOX9, RELN, SIX2, ZNF536, WNT3,
SLC35F1, NOVA2, ROBO1, RCOR2, SOX4, MID1, POU3F3, DPP10, PAX3, FNBP1L, CDH2, THSD7A, RBFOX2, LMX1B, KIF5A, FGF11, RFX4, SOBP, NFIA, MN1, NRG3, NREP, SEMA6A, KCNQ2, FLRT3,
RCN2, RND2, ZIC2, FSTL5, GRIA3, TMEFF1, MAP2, GPC2, TMEM47, MAPK10, LRRC4C, CNTN1, TOX3, NKAIN1, MAGI1, UBE2QL1, KLHDC8A, SYT11, ABAT, ZIC4, GOLGA2P10, NMNAT2, SNAP91, NHLH2, CACNA2D1,
EFNB2, ASXL3, NEO1, PRR36, LRRC7, PAK3, CRMP1, CASK, TMEFF2, RFX3, KIF1A, PTPRD, CRB2, NFIB, EBF3, FAM171A1, RP3-403A15.5, ABI2, PCDH10, ADCY1, SGCB, RBFOX1, SLAIN1, CSRNP3, PIK3R3,
KIT, MCF2L, PPP1R9A, ADGRG1, RHBDL3, CD24, NDRG4, SERTAD4, MASP1, EN1, CXADR, PPP2R2B, MTURN, PLP1, TUBB2B, FIGN, DBN1, KIAA0408, RCN1, TCAF1, DZIP1, CLVS2, MORN4, TMEM178B, GPR161,
NYAP1, SCN3A, STOX2, ZNF711, BNIP3, NUDT11, WNT7A, IGFBPL1, DCLK2, MYEF2, SDK1, UNC5D, PCDHB2, NOVA1, DPYSL3, CADPS, IRX2, FEZ1, ADGRL3, GRIA1, LDB2, FZD3, ARHGEF25, PNMA8A, CLIP3,
MLLT11, DPYSL4, BEX1, ZNF608, AFDN, AKAP6, NEUROD6, IGSF3, BRSK2, PCDHB10, DNALI1, MYH10, ZNF423, CPLX2, CASD1, TUBB3, LRRN3, JPH4, CASTOR3P, APLP1, NAP1L3, ZFHX4, NBEA, RAB6B, WNK3,
PTPN21, CHL1, TMEM200C, ELMOD1, ADGRL2, PLCH1, GNG2, PLPPR4, ANK2, FAT3, NADK2, RAB3C, LRATD1, MAGI3, NTRK2, PCDH17, PNMA2, PTN, C14orf132, SV2A, KIF3A, CADM4, NOL4, ZNF532, ARHGAP21,
PCDHGB6, PAM, LRP4, LRRN1, NRXN1, PPP1R3C, ANKRD50, APC2, PEG3, NSG2, NLGN3, SCRN1, TTC3, KIF3C, JAM2, POU4F1, ZIC5, HMGN1, ADCYAP1, KIAA1549, MBOAT2, CNTNAP2, DLG2, DLG3, SALL2,
EPB41L4B, GRIA2, FHOD3, MAP9, L1CAM, TMTC2, HTATSF1, LRRTM2, TMEM108, MMP16, SBK1, WNK2, SCN3B, NUDT10, PARD3B, CDK5R1, TMEM35A, DPYSL5, KCNQ3, CTNNA2, NPAS3, CELSR3, GPM6A, PTPRF, TRIM2,
PIP4K2B, DIRAS3, KAZN, SYT13, ADCYAP1R1, TENM2, MYT1L, PDE9A, CORO2B, SLC16A14, PDZRN3, BSN, MAP1B, GNAO1, GDPD2, CALB2, KIF5C, MEGF10, EDNRB, TENM3, ATCAY, RUFY3, PAK5, B3GALNT1, USP22
